Organism: Rattus norvegicus
Source: miEAA, KEGG mature

microRNAs (10):
rno-miR-21-5p, rno-miR-199a-5p, rno-miR-351-3p, rno-miR-146a-5p, rno-miR-350, rno-miR-130b-3p, rno-miR-24-3p, rno-miR-9a-5p, rno-miR-29a-3p, rno-miR-152-3p

microRNA set: RIG-I-like receptor signaling pathway
